# GO0021516 dorsal spinal cord development

Organism: Homo sapiens
Source: miEAA, miRWalk GO mature

microRNAs (10):
hsa-miR-181a-5p, hsa-miR-877-5p, hsa-miR-335-5p, hsa-miR-148b-3p, hsa-miR-196a-5p, hsa-miR-132-3p, hsa-miR-34a-5p, hsa-miR-196b-5p, hsa-let-7b-5p, hsa-miR-320a-3p
